Organism: Mus musculus
Source: Gene Ontology annotations
Aspect: biological process
Evidence codes: IDA direct assay; IEA electronic annotation; IMP mutant phenotype; ISO sequence orthology; ISS sequence or structural similarity

Genes annotated directly (13):
- Aqp1 (aquaporin 1): involved in, ISS; IEA; ISO
- Oxsr1 (oxidative-stress responsive 1): acts upstream of or within, ISO | involved in, IEA; ISO
- E2f4 (E2F transcription factor 4): acts upstream of or within, IMP PMID:10983976
- Wnk1 (WNK lysine deficient protein kinase 1): acts upstream of or within, ISO | involved in, ISS; ISO; IEA
- Add1 (adducin 1): acts upstream of or within, IMP (occurs in platelet) PMID:18723693
- Npm1 (nucleophosmin 1): acts upstream of or within, IDA PMID:18809582; IMP PMID:18809582
- Slc12a2 (solute carrier family 12, member 2): acts upstream of or within, IMP (occurs in astrocyte of the cerebral cortex; part of cellular response to potassium ion) PMID:11940530
- Lrrc8e (leucine rich repeat containing 8 family, member E): involved in, ISS; IEA; ISO
- Lrrc8a (leucine rich repeat containing 8A VRAC subunit A): involved in, ISS; IEA; ISO
- Wnk3 (WNK lysine deficient protein kinase 3): acts upstream of, ISO | acts upstream of or within, IMP (occurs in astrocyte; occurs in cell body; occurs in astrocyte; occurs in cell projection) PMID:27782176 | involved in, IEA; ISO
- Kcnn4 (potassium intermediate/small conductance calcium-activated channel, subfamily N, member 4): acts upstream of or within, IMP (occurs in lymphocyte) PMID:18097031 | involved in, IEA
- Stk39 (serine/threonine kinase 39): acts upstream of or within, ISO | involved in, IEA; ISO
- P2rx7 (purinergic receptor P2X, ligand-gated ion channel, 7): acts upstream of or within, IDA (occurs in lymphocyte) PMID:18097031

Genes annotated directly: involved in, ISO (4):
- Slc12a1 (solute carrier family 12, member 1)
- Slc12a6 (solute carrier family 12, member 6)
- Slc12a7 (solute carrier family 12, member 7)
- Aqp2 (aquaporin 2)

Genes annotated directly: involved in, IEA; ISO (5):
Gnb3 Clns1a Ccdc51 Gprc5b Abcb8

Further genes annotated to more specific terms (12):
- Ano6 (anoctamin 6)
- Anxa7 (annexin A7)
- Aqp11 (aquaporin 11)
- Aqp12 (aquaporin 12)
- Aqp4 (aquaporin 4)
- Cln3 (CLN3 lysosomal/endosomal transmembrane protein, battenin)
- Fshr (follicle stimulating hormone receptor)
- Kcnma1 (potassium large conductance calcium-activated channel, subfamily M, alpha member 1)
- Sct (secretin)
- Sctr (secretin receptor)
- Shank3 (SH3 and multiple ankyrin repeat domains 3)
- Slc6a12 (solute carrier family 6 (neurotransmitter transporter, betaine/GABA), member 12)

GO term: cell volume homeostasis
Any process involved in maintaining the steady state of a cell's volume. The cell's volume refers to the three-dimensional space occupied by a cell.
Identifier: GO:0006884
Synonyms: regulation of cell volume
Parent terms: is a regulation of cell size; is a cellular homeostasis
Child terms with annotated genes: intracellular water homeostasis (10); negative regulation of cell volume (5); positive regulation of cell volume (1)
